NUP214
Homo sapiens, Harmonizome dataset Pathway Commons Protein-Protein Interactions

nucleoporin 214kDa. The nuclear pore complex is a massive structure that extends across the nuclear envelope, forming a gateway that regulates the flow of macromolecules between the nucleus and the cytoplasm. Nucleoporins are the main components of the nuclear pore complex in eukaryotic cells. This gene is a member of the FG-repeat-containing nucleoporins. The protein encoded by this gene is localized to the cytoplasmic face of the nuclear pore complex where it is required for proper cell cycle progression and nucleocytoplasmic transport. The 3' portion of this gene forms a fusion gene with the DEK gene on chromosome 6 in a t(6,9) translocation associated with acute myeloid leukemia and myelodysplastic syndrome. [provided by RefSeq, Jul 2008] (NCBI Entrez Gene Database, 8021)

Link: http://www.ncbi.nlm.nih.gov/gene/8021
Set type: interacting protein
Association: protein-protein associations from low-throughput or high-throughput protein-protein interaction data
Measurement: association by data aggregation

Genes (1111):
IGKV1-5, PHF5A, DUT, HSPA4, CCT8, LSM3, KRT6C, C18orf32, DDX17, GP1BB, TIMM50, PRPF19, GANAB, CAPNS1, ALDH3A2, RPL21, NBR1, SQSTM1, IGLC1, EEF1A2, ACTN1, AIMP2, RPS14, HDAC10, SEH1L,
DNAJB1, SMAD2, SNRPE, RPLP0, NEK6, CLTA, RBM15, PSMD3, CSNK2B, PLOD3, KRT8, IMMT, CYP2C8, FOXK1, ACSM3, ZNF638, SUMO1, HNRNPU, AHNAK, JUP, GTF2I, AGO2, TTN, RSL1D1, DDX18,
PHAX, HNRNPUL1, POLR3B, ATP1A1, TMA16, COPB1, HSPH1, ATG4A, PRDX3, PDXK, HDAC5, RPS8, SLC25A3, NUP107, MRPS11, SNRNP70, MEMO1, PPP2CA, ECH1, CCT2, NONO, ACTN4, RAB39A, RANBP2, KIF24,
RCN2, CHMP4B, SLX4, CSNK2A2, PRDX4, XPO1, MPST, MATR3, PYCR1, SERPINB4, RMP64, SPTBN1, PSMC6, IGHG1, TTR, EEF1B2, TNRC6B, HADHA, BRIX1, DDX20, SMARCA5, HPRT1, CLTC, PICALM, PARP1,
HNRNPA3, CTSA, EXOSC2, PES1, SAA4, TGM4, HSPD1, NUP88, POF1B, PIK3R2, PAICS, RAI14, FN1, MAP1S, PRKD3, KNSTRN, KRT17, WDR36, F7, ACP1, CDH12, APOE, SNRPC, IPO8, YTHDC2,
RPL18, VIM, STK3, HIP1, PSMA1, LMNB1, GEMIN4, SLIRP, CARM1, UTP18, MRPL19, PRDX1, NFX1, KRT19, NOP56, PTPN11, RPL10, SNRPD3, LRRC59, RBM22, CYCS, YBX1, FLOT1, CPSF6, MDN1,
SRSF10, RPS13, AIFM1, IGKC, DLAT, COPS6, CCT7, TFAM, APOC1, KRT76, YWHAZ, PCBP2, CP, DBN1, TRIOBP, KIF2C, KLK3, PPIA, RPS20, RBM39, IARS1, CPSF3, UPF3B, NUP93, SF1,
HSP90AA2P, CRKL, S100A9, DDOST, HSPA7, H1-2, KRT4, ALYREF, ADAMTSL4, DAP3, NXF1, RPS9, SMARCA4, STIP1, HNRNPA0, H1-4, UBA52, EIF2S1, PPT1, TUBB4B, AGGF1, XRCC6, SRP14, RPLP1, RPL10L,
SERPINB2, SMAD3, KARS1, GSTK1, SRPX, POFUT2, ACAT1, CLEC4G, GCKR, KRT75, PPID, OR8D2, TJP2, ALB, PTBP1, EIF3E, KRT27, DCD, CDK4, FASN, EDC4, NAP1L1, GABARAPL1, MRPS23, XPO5,
SF3A2, RNPS1, ITSN2, VCL, NPM1, KRT10, RPF2, MAP1A, COASY, FARSB, PTPN23, H2BC21, YAE1, RBBP6, PFN1, ACO2, ITGA5, UBL5, CDC40, PFN2, IPO5, EIF3K, RPL18A, PRPH, GABARAPL2,
PPP2R1A, RCC1, APC, VTA1, CFL1, BEND5, SNRNP200, RPL12, BOLA2, TUBA3C, MCM4, U2AF2, DHX30, IGHG2, DNM2, PPIH, UBC, UBAP2L, ALDOC, SRSF11, APOA1, SRSF1, ANP32B, PIN1, SPAG5,
ERH, RPS3, EPDR1, RBMX, SEC23A, HIP1R, MAPK1, HAT1, HADHB, SRSF6, NUP188, PGK1, LYPLA1, NEK7, TXN, MAPRE1, KRI1, ARF1, CD2AP, SEC31A, S100A16, FBL, CLNS1A, IRS4, RPS27,
SETDB2, SMCHD1, PFKL, PPP1CB, ACADM, AFDN, IGF2BP3, LYAR, STOM, VASP, EIF4G2, POLA2, AOAH, PAFAH1B3, H3-4, KPNA2, FKBP4, KHSRP, PRPF38B, NEDD4, CLINT1, BORA, VTN, FLCN, GOLGA7,
DNAJC10, EMD, HSPA4L, DLD, COXFA4, LARS1, IPO7, DOCK7, CTR9, VDAC2, SMAD4, SCAP, CHM, HDAC3, XPOT, HSPA1B, ALDH1B1, RPL13A, BUB3, PDCD6IP, COPA, KBTBD6, RPS2, TJP1, RACK1,
TBC1D2B, GRWD1, MDM2, EFTUD2, GNB1L, TUBB6, CCT4, TOP2A, HSPA5, KRT9, NAA38, MCM2, MIOS, HNRNPA1, GEMIN5, SNRPG, FBXO6, RPL3, HDAC6, HACD3, MARS1, WDR24, HNRNPUL2, FLNC, HAUS1,
HNRNPH3, IFRD2, GCK, NDUFS3, MCCC2, CAPN1, G3BP1, LETM2, UBE2L3, MACF1, USP10, ATP5ME, SRSF7, SYK, CYP4Z2P, ACTBL2, PPP1CC, SSBP1, CAD, PCM1, ILF3, NUDT1, AMPD1, TOPBP1, DRG1,
NDUFS1, RTKN2, FYCO1, TGM1, STRBP, PSMD2, TARDBP, SND1, RAC1, PGAM5, PRKD2, GFAP, STRIP1, UFD1, TRA2A, TUBA1C, POLR3H, EIF3I, DHX9, AP2M1, PHB2, EPS15L1, HDAC7, QARS, EWSR1,
MRTO4, RBM3, U2AF1, ATXN2L, MAP1LC3A, TNPO1, RPL13, TARS1, PSMD9, RPL30, GEMIN2, DSG1, DDX6, SAMHD1, EIF4G1, GMDS, ESYT1, HAUS8, DARS1, CPSF7, MYH9, RPL7A, HP1BP3, PABPC4, SMARCC2,
SDCBP, KPNA4, MIF, ENO1, DDX19B, CCT6A, CUL2, CLU, KEAP1, CALR, CAPRIN1, SRSF4, RPL35, MAP4, S100A7, FLNB, WDR45B, XRN2, GALK1, IGHM, NFKB1, PRKCI, KRT14, TIAL1, NIPSNAP1,
RASSF5, HBZ, ATG4B, PSMD11, YTHDF1, HDAC9, NCOA5, MACROD1, RPS24, VDAC1, RDX, GNAI3, SMN2, EEF1G, RBMXL2, KHDRBS1, IQGAP2, NQO1, SAR1B, RARS1, UPF1, SLC2A1, PRKAR2A, PCMT1, HNRNPA2B1,
NOL6, EBNA1BP2, AK2, RBBP4, RUVBL1, MDH2, RPL3L, DDB1, RPL6, SRP9, ANKHD1, SFPQ, ICAM4, HSPB1, TCERG1, SERPINB13, RPL8, GRB2, SEPTIN7, PRRC2C, HSP90AA1, TAF15, XRCC5, SNUPN, SCRIB,
RPL7, HNRNPM, ARL2, PRPF3, ATP5MG, STXBP4, GEMIN6, TAGLN2, NAPA, KRT6A, SERBP1, SF3A3, RUVBL2, IGF2BP2, PRPF39, CDK1, MAGOH, AP2S1, RAVER1, TMED10, ESD, ATP5PO, IQCB1, SNRPD2, ENO2,
FTSJ3, KRT3, WBP2, NUP210, DHX38, HSP90AB2P, DSP, VPS4B, TENM3, RPL22L1, RRP1, YWHAB, SNRPD1, STBD1, ANK2, SAFB, ACTA2, PPA1, CACYBP, RPS7, SARS1, GART, RPL27, CNBP, SLC25A6,
CCT3, NTPCR, PSMC3, PDCD6, RPL15, MAP7D1, KYAT3, ANXA7, GSN, MYL6, RPS18, SRI, FARS2, KRT16, CTPS1, POLR3A, TPR, HBG2, EIF5A, DDX21, RGPD8, FSCN1, NIF3L1, DHX15, S100A8,
MAGED4, DSC2, RPS5, CBR3, NEK9, LTBP4, CSTB, H4C6, KPNA3, SET, AHCY, CCAR1, PABPC1, SUPT16H, POLR3E, GAPDH, SRSF2, SRSF9, MAT2A, SLC6A9, FGFR1, TEX10, SMU1, NUP133, EIF4A1,
HBG1, PSMB1, ERCC6L, UBR4, HNRNPDL, PSMD13, GYG1, ARCN1, CBL, ZCCHC8, CBX3, ATP5F1C, PRMT1, EPN1, RPS10, ILF2, NAA15, RAB10, NUP42, RPLP2, RBM14, PPP2R2B, HSD17B4, UBE2NL, PAPPA,
GNL2, DGAT2L7P, NUP98, FLNA, RAP1B, EEF1A1, ACOX1, ADRA1B, EIF4H, CHCHD3, AKR7A2, VARS1, PSMA6, FAM91A1, NXF2B, PDPK1, DENND3, IQSEC1, MCM5, RANBP1, RPN1, RPL36, ATE1, RO60, GPC6,
RPL22, KRT24, ELN, MBNL1, HSPA6, NSUN2, GCN1, WDR77, LGALS1, SLC25A13, NSMAF, ETF1, TIA1, FAF1, WDR75, ABCE1, MCM3, RPS15A, SLC48A1, ALDH18A1, RBM15B, SFN, HSPA1L, LDHA, VAPA,
HSPA8, CIRBP, POLA1, RPS16, FUS, EPS15, LARP1, PABPN1, NUP62, FGA, PSMC5, TFG, QTRT2, GTF2B, STON2, HSPE1, PLS3, INPPL1, CUL3, LRRC47, H2BC13, UIMC1, MCM7, KRT13, GEMIN7,
LMNA, RPS6, CPSF2, MYBBP1A, RPL10A, DDX1, DNAJC7, H2AC4, APRT, BCKDHA, YWHAE, HDAC11, RAB33B, RFX7, MTHFD1L, KPNA5, KRT1, HSP90AB1, SRRT, HSPA9, VCAM1, PHB1, SDHB, SF3A1, S100A11,
SRRM2, NIPSNAP2, SRM, KRT82, HNRNPF, SYNCRIP, RPS3A, F8, ERLIN1, SOX2, CTSD, RBM34, RAB7A, LSM2, EIF4A3, HK2, WDR26, SF3B3, PWP1, DDX5, CSE1L, GMPS, LONP1, PRMT5, SAFB2,
ANKRD17, ZYX, IST1, PDIA3, HDAC2, SERPINB3, SRSF3, CSNK2A1, KRT5, RAN, RTCB, ALDOA, PURA, TOP1, CORO1C, HNRNPAB, RPL24, KPNB1, HMGA1, ALDH2, HNRNPK, WDCP, PSMB5, NUP155, SNRPF,
GABARAP, PABIR2, SIRT7, EEF1D, FOXK2, EZR, SMAD1, EPPK1, RBM4, FERMT3, SPAG9, RAC2, TTC9C, MYCBP2, CCNB2, RNH1, MTHFD1, KRT7, RBM12B, VAMP8, PRKDC, TRAP1, RPL26, FNIP1, COPS8,
RPS17, TF, NCOA7, RCBTB1, RPTN, HBA2, CHD4, POLR2A, CHTOP, DHX40, TMPO, GLRX3, CKB, PCNA, HNRNPH1, BLVRB, PSMA7, TRIM41, H2AC19, PKP1, ATG3, SLBP, PDIA6, RBM8A, PRDX6,
SRSF5, HEATR1, PNMA2, NXF3, DDX42, RFC4, NUFIP2, MACROH2A1, ALDH9A1, DHX16, RPL23A, TECR, HSD17B10, TUBB2A, TUBB, PRDX2, HNRNPD, MSH6, TRIM21, AP2A1, DDX3X, TOMM34, DAZAP1, FLG2, ACTC1,
MAPK3, HDAC4, SPTAN1, DNAJA1, NFATC1, PKM, PEF1, RPL11, ARF5, PRPF6, AARS1, TUFM, WDR59, RAE1, MTREX, SSR4, RPL23, SLC25A5, MYO1B, DDX39B, ARMC8, ACTB, APOBEC3B, RAB35, NEK1,
NACA, CANX, CEP97, UCK2, CCT5, CPSF1, PDCD10, SCAF1, MAP1B, UBE2M, MOV10, VPS35, GSTP1, EIF3C, ATP5F1B, RPL17, PIP, SRRM1, SEC24B, EIF4E, PRIM1, LGALS3BP, KRT71, KRT6B, TYMS,
FUBP1, UBAP2, RAB1A, DDX24, NDUFA2, TCP1, ACOT13, NCBP2, H1-10, SSB, OAT, RPS21, TRIM28, CAPZB, ATAD3A, RPL5, IGF2R, CAT, MRPS22, ASCC3, AGO1, EXOSC9, HNRNPCL1, HMGB2, HNRNPH2,
DDX10, SERPIND1, RPL38, ELAVL1, PSMD12, EIF5A2, NFATC2, PRRC1, PSMA4, ACTR2, DOK1, ANXA4, ANXA1, RPL14, BAG4, DYNC1H1, PCBP1, HNRNPR, PNP, PLK1, PGAM2, LGMN, RAP2B, QKI, NCBP1,
RPL31, ATP5F1A, KRT77, DIAPH1, TUBA4A, S100A6, ATG7, SUMO2, NDUFA7, TUBB1, CLTCL1, RPS23, PUM1, RPL32, PFKP, SEC24A, YTHDF2, YLPM1, CTSH, LTV1, ACTR3, STAT5B, NUDT21, KIDINS220, PNPT1,
RPS19, PHGDH, GYS1, SART1, HSP90B1, KRT2, IGF2BP1, PTGES3, QPCT, PLOD1, ZNF326, G3BP2, NME1, FUBP3, CALML5, RPL19, THRAP3, MYO18A, LGALS7B, RPS26, IGLL1, RPAP2, C1QBP, CNOT1, ITGA4,
ARMC2, SEC61A1, SUMO3, HNRNPL, BYSL, EEF2, PPIL1, PSMB2, TMEM160, HAUS5, NUP153, THOC6, MRPL45, RASSF1, EIF3D, PFDN2, HDAC1, RANGAP1, BICD2, DNMT1, CS, PPP1CA, PI4KA, YARS1, PMVK,
VCP, WDR11, PLEC, SSRP1, SDHA, STMN1, EPRS1, AGL, CCNB1, PRPF8, SNX3, EIF3L, RPS11, RCC2, STK4, RANBP6, RPA1, ZFP36, PSME3, HBE1, HNRNPC, NUDC, TTLL12, SNRPB, YES1,
SART3, KPNA1, CSNK1A1, ANXA2, RAB15, CIZ1, CDC5L, DHX8, RPL4, NUCLEOLIN, U2SURP, RPSA, RPS4X, PDHA1, TBC1D15, DECR1, OGT, AGO3, TNS3, IMPDH2, PCBD1, SEC24C, KLHL12, EIF3A, HDAC8,
CAPZA1, RPS28, MTAP, MRPL43, CLIC1, LRPPRC, LYPLA2, ARPC3, MRPS14, CHMP2A, PRIM2
